Regulator of chromosome condensation, RCC1
Homo sapiens, Harmonizome dataset InterPro Predicted Protein Domain Annotations

Link: https://www.ebi.ac.uk/interpro/entry/IPR000408
Set type: protein domain
Association: protein-protein domain associations by sequence similarity to domain signatures
Measurement: association by computational motif search

Genes (20):
ALS2, FBXO24, HERC1, HERC2, HERC3, HERC4, HERC5, HERC6, IBTK, MYCBP2, NEK8, NEK9, RCBTB1, RCBTB2, RCC1, RCC1L, RCC2, RCCD1, RPGR, SERGEF
